microRNA set: axonemal outer doublet (GO:0097545)
Species: Homo sapiens
Database: miEAA, GO Annotations indirect mature

microRNAs (9):
- hsa-miR-1205
- hsa-miR-4269
- hsa-miR-4645-5p
- hsa-miR-4673
- hsa-miR-6511b-5p
- hsa-miR-6715b-5p
- hsa-miR-6801-3p
- hsa-miR-6810-3p
- hsa-miR-6811-5p
